Organism: Homo sapiens
Source: Enrichr library DGIdb Drug Targets 2024
Set type: protein targets of a drug or compound
Resource: https://dgidb.org/

Genes (27):
- CSF2 (colony stimulating factor 2)
- CGA (glycoprotein hormones, alpha polypeptide)
- TUBB8 (tubulin beta 8 class VIII)
- TUBB1 (tubulin beta 1 class VI)
- TRH (thyrotropin releasing hormone)
- TUBA1B (tubulin alpha 1b)
- TBXA2R (thromboxane A2 receptor)
- MMP2 (matrix metallopeptidase 2)
- TUBB4A (tubulin beta 4A class IVa)
- TUBA3C (tubulin alpha 3c)
- TUBA1C (tubulin alpha 1c)
- ABCB1 (ATP binding cassette subfamily B member 1)
- TUBB4B (tubulin beta 4B class IVb)
- TUBB2B (tubulin beta 2B class IIb)
- TUBB6 (tubulin beta 6 class V)
- TUBB (tubulin beta class I)
- TUBB3 (tubulin beta 3 class III)
- TUBA3D (tubulin alpha 3d)
- GMNN (geminin DNA replication inhibitor)
- PTHLH (parathyroid hormone like hormone)
- TUBA4A (tubulin alpha 4a)
- TUBA1A (tubulin alpha 1a)
- ABCB4 (ATP binding cassette subfamily B member 4)
- CDKN1A (cyclin dependent kinase inhibitor 1A)
- KLK3 (kallikrein related peptidase 3)
- TUBA3E (tubulin alpha 3e)
- TUBB2A (tubulin beta 2A class IIa)

Gene list: VINBLASTINE
